BMS1 (Saccharomyces cerevisiae): relations recorded in curated interaction databases

BMS1 interacts with CCR4 (BioGRID) [PMID 29158339]; CIR1 (IntAct/BioGRID) [PMID 16554755]; CTR9 (IntAct) [PMID 10684247]; DSN1 (BioGRID) [PMID 21107429]; EMG1 (IntAct) [PMID 16429126]; ESF1 (IntAct) [PMID 16429126]; FAF1 (IntAct/BioGRID) [PMID 16762320]; FPR3 (BioGRID) [PMID 21724601]; GBP2 (IntAct) [PMID 16429126]; GLE1 (IntAct) [PMID 10684247]; HAS1 (IntAct/BioGRID) [PMID 10684247, 16429126, 21724601]; IMD2 (IntAct) [PMID 16429126]; IMP3 (IntAct) [PMID 16429126]; IMP4 (IntAct/BioGRID) [PMID 16429126, 21724601]; KRI1 (IntAct) [PMID 16429126]; KRR1 (IntAct/BioGRID) [PMID 10684247, 11805826, 12150911, 16429126, 21724601]; LTV1 (IntAct) [PMID 16429126]; MRT4 (BioGRID) [PMID 21724601]; NAB2 (BioGRID) [PMID 19840948]; NDC1 (IntAct) [PMID 10684247]; NIP7 (IntAct) [PMID 16429126]; NOB1 (IntAct) [PMID 16429126]; NOC4 (IntAct/BioGRID) [PMID 10684247, 12150911, 16429126, 21724601, 22431976, 28244370 and 1 more]; NOP14 (IntAct/BioGRID) [PMID 10684247, 12150911, 16429126, 21724601]; NOP16 (IntAct) [PMID 10684247].
BMS1 interacts with NOP2 (IntAct/BioGRID) [PMID 11805826, 16429126]; NOP53 (BioGRID) [PMID 22875988]; NOP56 (IntAct) [PMID 16429126]; NOP58 (IntAct/BioGRID) [PMID 12150911, 16429126, 21558325, 21724601]; NOP9 (BioGRID) [PMID 17956976]; NSA2 (IntAct) [PMID 10684247]; NUP133 (IntAct) [PMID 10684247]; NUP188 (IntAct) [PMID 10684247]; NUP85 (IntAct) [PMID 10684247]; OLA1 (IntAct) [PMID 10684247]; PNO1 (IntAct) [PMID 10684247, 16429126]; PWP1 (IntAct) [PMID 16429126]; PWP2 (IntAct/BioGRID) [PMID 11805826, 12150911, 16429126, 21724601]; RCL1 (IntAct/BioGRID) [PMID 11565748, 12150911, 14759368, 16307926, 16376378, 16429126 and 3 more]; RGP1 (IntAct) [PMID 16429126]; RIC1 (IntAct) [PMID 16429126]; RPF1 (IntAct) [PMID 16429126]; RPL23A (IntAct) [PMID 16429126]; RPL27A (IntAct) [PMID 16429126]; RPL3 (BioGRID) [PMID 21724601]; RPL30 (IntAct) [PMID 16429126]; RPL36A (IntAct) [PMID 16429126]; RPL5 (BioGRID) [PMID 21724601]; RPS13 (IntAct) [PMID 16429126]; RPS17A (IntAct) [PMID 16429126].
BMS1 interacts with RPS17B (IntAct) [PMID 16429126]; RPS20 (IntAct) [PMID 16429126]; RPS3 (IntAct) [PMID 16429126]; RPS5 (IntAct) [PMID 16429126]; RRP12 (IntAct/BioGRID) [PMID 16429126, 21724601]; RRP9 (IntAct/BioGRID) [PMID 12150911, 16429126, 21724601]; SNU13 (IntAct) [PMID 10684247]; SSA2 (IntAct) [PMID 19536198]; TIF1 (IntAct) [PMID 16429126]; TSR1 (IntAct/BioGRID) [PMID 16429126, 21724601]; TYW1 (IntAct) [PMID 16429126]; URB1 (IntAct) [PMID 16429126]; URB2 (IntAct) [PMID 16429126]; UTP15 (IntAct) [PMID 16429126]; UTP18 (IntAct) [PMID 16429126]; UTP20 (IntAct/BioGRID) [PMID 16429126, 21724601]; UTP4 (IntAct/BioGRID) [PMID 16429126, 21724601, 22431976]; UTP6 (IntAct/BioGRID) [PMID 16429126, 21724601, 29054886].
BMS1 is in a complex with RCL1 (IntAct) [PMID 14681455].